Organism: Homo sapiens
Source: miEAA, NPInter mature

microRNAs (11):
- hsa-miR-145-3p
- hsa-miR-15b-5p
- hsa-miR-2116-3p
- hsa-miR-383-5p
- hsa-miR-4277
- hsa-miR-450b-3p
- hsa-miR-508-3p
- hsa-miR-548d-3p
- hsa-miR-548x-3p
- hsa-miR-769-3p
- hsa-miR-876-3p

microRNA set: PLSCR4
